Organism: Homo sapiens
Source: DisGeNET, all sources
Class: Finding

Score 0.1 to 0.3 (86):
ACTB, ACTG1, AEBP1, ALDOA, APC, BRAF, CHN1, CHRNG, CREBBP, CTBP1, EFNB1, EP300, HNRNPK, IGF1, KCNJ8, KRAS, LETM1, MEOX1, KMT2A, MYH3, NF1, NFIX, NOTCH3, NRAS, PEPD,
PIK3C2A, PPP1CB, MAP2K1, MAP2K2, PTCH1, PTPN11, RAD21, RAF1, RASA2, RIT1, RPS6KA3, RRAS, SOS1, SOS2, SRY, TBX2, TBX15, TFAP2A, UBE2A, SLC35A2, WHCR, NSD2, NELFA, SHOC2, LZTR1,
SMC1A, SMC3, CHST3, GDF3, WASHC5, MAFB, GNE, ABCC9, HUWE1, IRX5, CPLX1, SRCAP, MRAS, PUF60, RAB3GAP1, PHF8, KAT6B, RAB3GAP2, NIPBL, B3GAT3, INTU, CCDC22, ANKRD11, SLC25A24, FGFRL1,
NANS, TMCO1, SETD5, HDAC8, XYLT2, COL25A1, MYO18B, PGAP3, A2ML1, SPRED1, GDF6

Disease: Low posterior hairline
UMLS: C1855728
